# positive regulation of transforming growth factor beta activation (GO:1901390)

Organism: Homo sapiens
Source: miEAA, GO Annotations indirect mature

microRNAs (207):
hsa-miR-4293, hsa-miR-6512-3p, hsa-miR-196b-5p, hsa-miR-200b-3p, hsa-miR-6829-3p, hsa-miR-2054, hsa-miR-6784-3p, hsa-miR-944, hsa-miR-302b-3p, hsa-miR-520c-3p, hsa-miR-7156-5p, hsa-miR-7977, hsa-miR-149-3p, hsa-miR-4784, hsa-miR-4520-3p, hsa-miR-363-3p, hsa-miR-891a-3p, hsa-miR-4772-5p, hsa-miR-3185, hsa-miR-200a-3p, hsa-miR-4324, hsa-miR-520e-3p, hsa-miR-6746-5p, hsa-miR-6720-5p, hsa-miR-1912-3p,
hsa-miR-6794-5p, hsa-miR-6856-5p, hsa-miR-3180-5p, hsa-miR-6840-3p, hsa-miR-181a-5p, hsa-miR-6771-5p, hsa-miR-4323, hsa-miR-1301-3p, hsa-miR-3189-5p, hsa-miR-425-3p, hsa-miR-6870-5p, hsa-miR-4638-5p, hsa-miR-154-5p, hsa-miR-6791-3p, hsa-miR-429, hsa-miR-199a-5p, hsa-miR-6890-3p, hsa-miR-7703, hsa-miR-548ah-5p, hsa-miR-892b, hsa-miR-3074-5p, hsa-miR-6849-3p, hsa-miR-4273, hsa-miR-548ao-5p, hsa-miR-1-3p,
hsa-miR-3150b-3p, hsa-miR-106a-3p, hsa-miR-7111-5p, hsa-miR-6797-5p, hsa-miR-6130, hsa-miR-548ax, hsa-miR-6764-5p, hsa-miR-185-5p, hsa-miR-6511b-3p, hsa-miR-4284, hsa-miR-124-3p, hsa-miR-338-3p, hsa-miR-4516, hsa-miR-1183, hsa-miR-4800-3p, hsa-miR-8063, hsa-miR-6739-3p, hsa-miR-942-3p, hsa-miR-526b-3p, hsa-miR-5701, hsa-miR-4794, hsa-miR-106b-5p, hsa-let-7b-5p, hsa-miR-6785-5p, hsa-miR-4530,
hsa-miR-6511a-3p, hsa-miR-520a-3p, hsa-miR-1200, hsa-miR-519b-3p, hsa-miR-7152-5p, hsa-miR-4434, hsa-miR-4802-3p, hsa-miR-548g-5p, hsa-miR-7850-5p, hsa-miR-1229-3p, hsa-miR-544b, hsa-miR-4520-2-3p, hsa-miR-8485, hsa-miR-200c-3p, hsa-miR-20b-5p, hsa-miR-744-3p, hsa-miR-128-3p, hsa-miR-1253, hsa-miR-1468-3p, hsa-miR-367-3p, hsa-miR-302c-3p, hsa-miR-1304-3p, hsa-miR-183-5p, hsa-miR-6129, hsa-miR-1825,
hsa-miR-196a-5p, hsa-miR-6831-5p, hsa-miR-135b-5p, hsa-miR-6133, hsa-miR-4510, hsa-miR-6873-5p, hsa-miR-331-5p, hsa-miR-106a-5p, hsa-miR-526b-5p, hsa-miR-6757-3p, hsa-miR-4720-3p, hsa-miR-520d-3p, hsa-miR-548x-5p, hsa-miR-603, hsa-miR-135a-5p, hsa-miR-519a-3p, hsa-miR-4698, hsa-miR-548f-5p, hsa-miR-6761-5p, hsa-miR-548aj-5p, hsa-miR-20a-5p, hsa-miR-373-3p, hsa-miR-181c-5p, hsa-miR-6760-5p, hsa-miR-8085,
hsa-miR-6883-5p, hsa-miR-199b-5p, hsa-miR-891a-5p, hsa-miR-1249-5p, hsa-miR-6758-5p, hsa-miR-4726-3p, hsa-miR-3173-3p, hsa-miR-2115-3p, hsa-miR-372-3p, hsa-miR-383-5p, hsa-miR-6891-5p, hsa-miR-889-5p, hsa-miR-6077, hsa-miR-891b, hsa-miR-6770-5p, hsa-miR-383-3p, hsa-miR-203a-3p, hsa-miR-17-5p, hsa-miR-6836-3p, hsa-miR-1307-3p, hsa-miR-3927-3p, hsa-miR-519c-3p, hsa-miR-564, hsa-miR-302b-5p, hsa-miR-765,
hsa-miR-4756-5p, hsa-miR-6778-3p, hsa-miR-4684-3p, hsa-miR-98-5p, hsa-miR-6862-3p, hsa-miR-664a-5p, hsa-miR-3620-3p, hsa-miR-1295b-5p, hsa-miR-25-3p, hsa-miR-4723-5p, hsa-miR-943, hsa-miR-519d-3p, hsa-miR-6741-3p, hsa-miR-375-3p, hsa-miR-548aw, hsa-miR-4699-5p, hsa-miR-6076, hsa-miR-5693, hsa-miR-4325, hsa-miR-4644, hsa-miR-4716-3p, hsa-miR-520b-3p, hsa-miR-4306, hsa-miR-302a-3p, hsa-miR-92b-3p,
hsa-miR-4772-3p, hsa-miR-6509-5p, hsa-miR-3175, hsa-miR-6797-3p, hsa-miR-5001-3p, hsa-miR-302d-5p, hsa-miR-5589-3p, hsa-miR-141-3p, hsa-miR-181b-5p, hsa-miR-4529-3p, hsa-miR-4531, hsa-miR-24-3p, hsa-miR-1915-3p, hsa-miR-378a-5p, hsa-miR-4796-3p, hsa-miR-302d-3p, hsa-miR-1321, hsa-miR-3609, hsa-miR-5703, hsa-miR-568, hsa-miR-7-5p, hsa-miR-140-5p, hsa-miR-4728-5p, hsa-miR-6127, hsa-miR-32-5p,
hsa-miR-302e, hsa-miR-92a-3p, hsa-miR-93-5p, hsa-miR-5698, hsa-miR-6731-5p, hsa-miR-6865-3p, hsa-miR-4739
